PMC6308911-mmc1.xlsx-ChEA IR IGH NGH-Unnamed 36 INSR
Homo sapiens, Enrichr library Rummagene kinases

Study: PMC6308911
Set type: gene sets mined from supplementary tables of open-access papers
Resource: https://rummagene.com/

Genes (27):
- ABCB5 (ATP binding cassette subfamily B member 5)
- ACVR2A (activin A receptor type 2A)
- ANO4 (anoctamin 4)
- BCL2L1 (BCL2 like 1)
- C7 (complement C7)
- CD302 (CD302 molecule)
- EZR (ezrin)
- FRAS1 (Fraser extracellular matrix complex subunit 1)
- GPRC5C (G protein-coupled receptor class C group 5 member C)
- IGF2BP1 (insulin like growth factor 2 mRNA binding protein 1)
- IL6 (interleukin 6)
- KIT (KIT proto-oncogene, receptor tyrosine kinase)
- MAF (MAF bZIP transcription factor)
- MET (MET proto-oncogene, receptor tyrosine kinase)
- MMP17 (matrix metallopeptidase 17)
- OSTN (osteocrin)
- PDE3A (phosphodiesterase 3A)
- PI15 (peptidase inhibitor 15)
- RAMP1 (receptor activity modifying protein 1)
- RBMS3 (RNA binding motif single stranded interacting protein 3)
- SCUBE3 (signal peptide, CUB domain and EGF like domain containing 3)
- SFRP2 (secreted frizzled related protein 2)
- SNRPE (small nuclear ribonucleoprotein polypeptide E)
- TBC1D1 (TBC1 domain family member 1)
- TCF4 (transcription factor 4)
- TMEM119 (transmembrane protein 119)
- TMEM168 (transmembrane protein 168)
